Organism: Mus musculus
Source: Enrichr library MGI Mammalian Phenotype 2017
Set type: genes associated with a phenotype

Genes (22):
Abi2, Apc2, Bicd2, Clstn3, Dab1, Dcx, Dpysl4, Kcnj6, Klk8, Lmx1a, Lrp8, Lyst, Ncam1, Nr4a3, Pafah1b1, Pou1f1, Reln, Tnr, Tuba1a, Ywhae, Ywhaz, Zbtb18

Gene list: MP:0008284 abnormal hippocampus pyramidal cell layer
